# transcription-coupled nucleotide-excision repair

Organism: Candida parapsilosis CDC317
Source: Gene Ontology annotations
Aspect: biological process
Evidence codes: IEA electronic annotation

The nucleotide-excision repair process that carries out preferential repair of DNA lesions on the actively transcribed strand of the DNA duplex. In addition, the transcription-coupled nucleotide-excision repair pathway is required for the recognition and repair of a small subset of lesions that are not recognized by the global genome nucleotide excision repair pathway.

Genes annotated directly (2):
- CPAR2_200750 (uncharacterized protein): acts upstream of or within, IEA
- CPAR2_102180 (uncharacterized protein): acts upstream of or within, IEA

Identifier: GO:0006283
Synonyms: TC-NER; transcription-coupled NER; transcription-coupled repair
Parent terms: is a nucleotide-excision repair
